Organism: Homo sapiens
Source: miEAA, miRPathDB GO Molecular function mature

microRNAs (2):
- hsa-miR-339-3p
- hsa-miR-125b-5p

microRNA set: hormone activity
